Organism: Homo sapiens
Source: miEAA, NPInter mature

microRNAs (27):
- hsa-miR-101-3p
- hsa-miR-1271-5p
- hsa-miR-1283
- hsa-miR-141-3p
- hsa-miR-154-3p
- hsa-miR-155-3p
- hsa-miR-15b-3p
- hsa-miR-181b-3p
- hsa-miR-183-3p
- hsa-miR-194-5p
- hsa-miR-200a-3p
- hsa-miR-3123
- hsa-miR-3174
- hsa-miR-32-3p
- hsa-miR-4251
- hsa-miR-4276
- hsa-miR-4325
- hsa-miR-433-3p
- hsa-miR-466
- hsa-miR-580-3p
- hsa-miR-653-5p
- hsa-miR-655-3p
- hsa-miR-802
- hsa-miR-9-3p
- hsa-miR-921
- hsa-miR-92a-1-5p
- hsa-miR-96-3p

microRNA set: BRMS1L
